Organism: Homo sapiens
Source: Rat Genome Database disease ontology annotations
Evidence codes: ISO sequence orthology

Genes annotated directly (2):
- CRHR2 (corticotropin releasing hormone receptor 2): ISO PMID:20096320
- CRHR1 (corticotropin releasing hormone receptor 1): ISO PMID:20096320

Further genes annotated to more specific terms (19):
- MIR21 (microRNA 21)
- MLXIPL (MLX interacting protein like)
- IL10 (interleukin 10)
- TPSAB1 (tryptase alpha/beta 1)
- GDNF (glial cell derived neurotrophic factor)
- RNF43 (ring finger protein 43)
- IL33 (interleukin 33)
- NOS3 (nitric oxide synthase 3)
- HTR7 (5-hydroxytryptamine receptor 7)
- IKBKG (inhibitor of nuclear factor kappa B kinase regulatory subunit gamma)
- CLDN1 (claudin 1)
- EFNB2 (ephrin B2)
- CBS (cystathionine beta-synthase)
- PDIA3 (protein disulfide isomerase family A member 3)
- BDNF (brain derived neurotrophic factor)
- FOS (Fos proto-oncogene, AP-1 transcription factor subunit)
- RPSA (ribosomal protein SA)
- EPHB2 (EPH receptor B2)
- HTR3A (5-hydroxytryptamine receptor 3A)

Disease: functional colonic disease
Chronic or recurrent colonic disorders without an identifiable structural or biochemical explanation. The widely recognized IRRITABLE BOWEL SYNDROME falls into this category.
Identifier: DOID:3877
Synonyms: functional colonic diseases
Parent terms: is a colonic disease
Child terms with annotated genes: irritable bowel syndrome (21)
